Organism: Mus musculus
Source: Enrichr library MGI Mammalian Phenotype Level 4 2024
Set type: genes associated with a phenotype
Resource: http://www.informatics.jax.org/

Genes (22):
Fabp6, LINC01157, Dhcr7, Ilrun, Dgat1, Pex2, Sik3, Dnajc15, Foxo1, Slc27a5, C1qtnf2, Srebf2, Ppard, Or4m1, Stard10, Nr1d1, Scp2, P2ry13, Npc1, Acot13, Ndufa1, C1qtnf1

Gene list: Decreased Liver Cholesterol Level MP:0010026
